Gene set: Aurora A signaling
Species: Homo sapiens
Database: Harmonizome dataset PID Pathways
Link: http://public.ndexbio.org/#/network/f131cf8e-618b-11e5-8ac5-06603eb7f303
Set type: pathway
Association: protein-pathway associations from curated pathways
Measurement: association by literature curation

Genes (31):
CDC25B, TACC1, GSK3B, FZR1, PRKACA, RASA1, DLGAP5, PAK1, AURKB, TACC3, AKT1, GADD45A, GIT1, BIRC5, ARHGEF7, AURKAIP1, OAZ1, CENPA, PPP2R5D, CPEB1, MDM2, TPX2, NDEL1, TDRD7, AURKA,
BRCA1, AJUBA, RAN, TP53, CKAP5, NFKBIA
